acetylcholine receptor regulator activity
Gallus gallus, Gene Ontology annotations

Interacting (directly or indirectly) with acetylcholine receptors such that the proportion of receptors in the active form is changed.

Identifier: GO:0030548
Parent terms: is a neurotransmitter receptor regulator activity
Child terms with annotated genes: acetylcholine receptor inhibitor activity (4)
Aspect: molecular function
Evidence codes: IBA biological aspect of ancestor; IDA direct assay; IEA electronic annotation; IMP mutant phenotype

Genes annotated directly (5):
- A0A8V0YI43: enables, IBA; IEA
- AGRN (agrin): enables, IMP PMID:8522611; IDA PMID:8607994; IBA
- GPIHBP1 (glycosylphosphatidylinositol anchored high density lipoprotein binding protein 1): enables, IBA
- LYPD6 (LY6/PLAUR domain containing 6): enables, IEA
- LYPD6B (LY6/PLAUR domain containing 6B): enables, IEA; IBA

Further genes annotated to more specific terms (3):
LYPD1, LOC101747868, LYPD2
